TNFSF9
Homo sapiens, Enrichr library BioPlex 2017

Set type: proteins that physically interact with the named protein or belong to its complex
Resource: http://bioplex.hms.harvard.edu/

Genes (27):
- ADGRG5 (adhesion G protein-coupled receptor G5)
- CD1B (CD1b molecule)
- CDC50B (cell division cycle 50 P4-ATPase accessory subunit B)
- CDH5 (cadherin 5)
- CEACAM21 (CEA cell adhesion molecule 21)
- CLU (clusterin)
- FAM234B (family with sequence similarity 234 member B)
- FCGRT (Fc gamma receptor and transporter)
- HLA-DPA1 (major histocompatibility complex, class II, DP alpha 1)
- IL13RA2 (interleukin 13 receptor subunit alpha 2)
- IL27RA (interleukin 27 receptor subunit alpha)
- KLRG2 (killer cell lectin like receptor G2)
- MICA (MHC class I polypeptide-related sequence A)
- MMP10 (matrix metallopeptidase 10)
- MUC1 (mucin 1, cell surface associated)
- OCLN (occludin)
- PCDHGB1 (protocadherin gamma subfamily B, 1)
- PVR (PVR cell adhesion molecule)
- RAET1E (retinoic acid early transcript 1E)
- RUSF1 (RUS family member 1)
- SCN3B (sodium voltage-gated channel beta subunit 3)
- SIGLECL1 (SIGLEC family like 1)
- SLC39A5 (solute carrier family 39 member 5)
- TNF (tumor necrosis factor)
- TNFRSF9 (TNF receptor superfamily member 9)
- TNFSF8 (TNF superfamily member 8)
- VNN2 (vanin 2)
